RHOXF2B human tf ARCHS4 coexpression
Homo sapiens, Enrichr library ARCHS4 TFs Coexp

Set type: genes whose expression correlates most with the named gene across public RNA-seq samples
Resource: http://amp.pharm.mssm.edu/archs4

Genes (299):
ZNF414, NOG, PRAMEF6, RP11-253E3.1, ATP5IF1, GPR35, TPRX2, MRPS23, CSAG4, RPS18P12, SLC25A48, MED19, ARL4D, BTN1A1, AC019129.1, ZNF333, DUXA, SPATA17, MTCO1P2, NAALADL2, ARHGEF26, RPL27AP5, MEIOB, COMMD4, AL135745.1,
GAGE12J, POLR1G, ZNF723, DSCR8, SOX15, AC004813.1, SLC25A45, NANOGNB, GTSF1, GINS3, MYO3B, RP11-44M6.3, EMX2, RP5-1056L3.3, CTD-2521M24.4, GAL3ST3, BIK, RP11-432M8.17, AC010468.1, ZIM3, HMGN1P14, TTC28, PRR19, BTBD7P1, TRIM75,
PLAG1, TRIML2, RHD, RP11-554D14.4, RP11-290O12.1, TAFA3, CH17-53B9.2, RPS3AP46, APOBEC3D, ZNF688, HMGN1P37, OSBPL6, AC004386.4, RP11-324H7.1, ARGFX, PDE11A, AFMID, MIXL1, RP11-473P24.2, MAGEA12, THAP5, FAM151A, MAGEA6, GAGE2E, MTND4P24,
RPS13, COA6, FOXR1, SCLY, ZSCAN4, RBMY1A1, PPARA, DPP6, CNNM2, RPGRIP1, MTND1P23, MAJIN, KRT8P49, PTGR3, RP11-111M22.2, NMU, SIX3, CTC-451P13.1, MTHFD2P1, RP11-628J14.1, FAM162B, PGBD4, DPRX, RPLP1P6, Z97634.3,
RPL5P22, NUBPL, TIMM50, SSX2, ZNHIT1, SPMIP9, PLD5, RNASEH2B, RP11-341D18.2, PRAMEF22, DSCR4, ALG14, MTCO1P42, PRAMEF19, PRAMEF17, RP11-179A10.2, PRAMEF11, PRAMEF12, FADS3, AC073333.1, AC073055.2, PRAMEF15, KHDC1L, NEUROD2, CCNE1,
AC006509.7, PDZD7, GFOD1, DUXB, SLC60A2P1, MTCYBP18, ZNF716, RP11-154D6.2, RPSAP48, ATP5F1EP2, RPS17P1, MKRN4P, TPRX1, TEX19, SYCP3, BCDIN3D, KHDC3L, RPS16P9, RAB12, SNAI1P1, HMGN1P18, SCYL3, NEK8, MTCO1P22, BPNT1,
BRDT, DPPA3P2, CSAG1, PDGFA, NTNG1, KCNJ3, GIP, RP11-425L10.1, ATP1B3P1, RP11-849F2.10, TIMM8A, LRTM1, MT-ND1, CPEB1, GPR85, RSKR, ZNF280A, B3GNT7, RPL23AP11, AL592183.1, HNRNPCL3, LL0XNC01-131B10.2, RP11-402P6.15, FOXP1, FKBP9P1,
TNFSF13B, LYPD4, RP11-229P13.2, CTD-2062F14.2, STPG1, ZNF26, KLF17, ZNF735, ZSCAN5B, KHDC1P1, RP11-561N12.2, MARCKSL1P2, CEP43, LPIN3, RAD52, MYO15A, AC012005.1, ATP5MGP2, ZNF296, GBP1P1, WIPF3, DNAJB5P1, RP11-692N5.2, CICP27, NAA11,
PRAME, MARVELD2, NUCKS1P1, SENP2, GCM1, MTND4P35, PRAMEF25, PRAMEF18, RP13-93L13.2, PRAMEF4, RPS3AP5, PRAMEF26, KLLN, TRIM60, NRTN, RP11-264F23.1, CTB-25J19.1, PRAMEF27, HIGD1AP14, DNAJC15, RP11-113I24.1, PCDHB1, HNRNPCL2, AC008810.1, AARSD1,
RP11-354K4.1, AC008065.1, DPPA3, VRK3, HNRNPA1P54, NUDT19, HNRNPCL1, AC008686.1, RP11-20I20.1, RP3-417G15.1, NABP1, SSX4, RP11-1137G4.4, CCDC170, ARID3A, CCNI2, EYA1, RNF122, CNR2, RP11-257K9.8, SLITRK4, RP11-88I21.1, SPATA4, RP5-928E24.4, RPS6P16,
RP11-96L14.7, TAS1R1, CTB-63M22.1, UQCC4, ZNF280B, MOGAT3, CHST5, AC006011.4, UBTFL9, MIX23, PCNX2, AC016739.2, PITX1, MARVELD3, CDKL1, LRRC69, PRAMEF20, LMOD3, HEPACAM, RP11-93O17.2, GYPE, RP11-864G5.1, GPLD1, DCUN1D3, YY1,
RP11-484L7.1, SSX2B, ZNF679, AC026248.1, SBSPON, FAM124A, CCBE1, SSX4B, GJD2, BECN2, ZNF534, RPL30P5, CTD-2515H24.1, RP11-24B13.2, LIPH, RHOXF2, AC006386.1, CSAG3, HTATSF1P1, RP4-569D19.5, METTL21A, NACA3P, SHOX, MTATP6P2
